# mitochondrial respiratory chain complex IV assembly

Organism: Aspergillus nidulans FGSC A4
Source: Gene Ontology annotations
Aspect: biological process
Evidence codes: IBA biological aspect of ancestor; IEA electronic annotation

The aggregation, arrangement and bonding together of a set of components to form respiratory chain complex IV (also known as cytochrome c oxidase) in the mitochondrial inner membrane.

Genes annotated directly (2):
- ANIA_06297 (cytochrome c oxidase assembly protein): involved in, IEA
- cox5b (cytochrome c oxidase subunit IV): involved in, IEA

Genes annotated directly: involved in, IBA (9):
- ANIA_04863 (copper metallochaperone COX17)
- ANIA_01066 (HIG1 domain-containing protein)
- ANIA_04753 (cytochrome oxidase assembly protein SHY1)
- ANIA_11175 (protein PET117)
- ANIA_09065 (putative mRNA processing protein (Mss51))
- cox16
- ANIA_04842 (SCO family protein)
- ANIA_05724 (membrane insertase COX18)
- ANIA_05008 (cytochrome c oxidase subunit 6B family protein)

Genes annotated directly: involved in, IBA; IEA (5):
ANIA_03068, ANIA_04307, ANIA_06593, ANIA_10178, ANIA_11304

Identifier: GO:0033617
Synonyms: mitochondrial cytochrome c oxidase assembly; mitochondrial cytochrome c oxidase complex assembly
Parent terms: is a respiratory chain complex IV assembly; is a mitochondrial respiratory chain complex assembly
